microRNA set: MYBPC3
Species: Homo sapiens
Database: miEAA, NPInter mature

microRNAs (10):
- hsa-miR-19b-1-5p
- hsa-miR-510-5p
- hsa-miR-1233-3p
- hsa-miR-526b-3p
- hsa-miR-186-3p
- hsa-miR-622
- hsa-miR-19a-3p
- hsa-miR-505-3p
- hsa-miR-1304-5p
- hsa-miR-2355-5p
